microRNA set: cytosolic aryl hydrocarbon receptor complex (GO:0034752)
Species: Homo sapiens
Database: miEAA, GO Annotations indirect mature

microRNAs (69):
hsa-miR-4728-5p hsa-miR-3689b-3p hsa-let-7d-5p hsa-miR-98-5p hsa-miR-6516-5p hsa-miR-130b-3p hsa-miR-149-3p hsa-miR-6840-3p hsa-miR-30c-1-3p hsa-let-7e-5p hsa-miR-6831-5p hsa-miR-6499-3p hsa-miR-6778-5p hsa-let-7i-5p hsa-miR-383-5p hsa-miR-6785-5p hsa-miR-450a-1-3p hsa-miR-1197 hsa-miR-6780a-5p hsa-let-7f-5p hsa-miR-30c-2-3p hsa-miR-3689c hsa-miR-30b-3p hsa-miR-3927-3p hsa-miR-4284
hsa-miR-4699-5p hsa-let-7c-5p hsa-miR-4458 hsa-miR-4775 hsa-miR-665 hsa-miR-6513-5p hsa-miR-4774-3p hsa-miR-3689a-3p hsa-let-7a-5p hsa-miR-29a-3p hsa-miR-1273h-5p hsa-miR-181a-5p hsa-miR-4451 hsa-miR-4761-5p hsa-miR-2467-5p hsa-miR-3152-5p hsa-miR-383-3p hsa-miR-1258 hsa-miR-26a-5p hsa-miR-6086 hsa-miR-545-5p hsa-miR-6799-5p hsa-miR-3913-5p hsa-miR-3117-3p hsa-miR-377-5p
hsa-miR-7106-5p hsa-miR-625-5p hsa-miR-550b-2-5p hsa-let-7b-5p hsa-miR-6883-5p hsa-miR-6807-5p hsa-miR-7977 hsa-miR-6779-5p hsa-miR-4500 hsa-miR-3122 hsa-miR-455-3p hsa-miR-16-1-3p hsa-let-7g-5p hsa-miR-124-3p hsa-miR-1227-3p hsa-miR-887-5p hsa-miR-4645-3p hsa-miR-1233-5p hsa-miR-6788-5p
